Regulator: Snai1 (snail family zinc finger 1)
Species: Mus musculus
Database: RegNetwork

Targets (36):
- Runx2 (runt related transcription factor 2)
- Smad4 (SMAD family member 4)
- Prkd1 (protein kinase D1)
- Vegfa (vascular endothelial growth factor A)
- Loxl3 (lysyl oxidase-like 3)
- Ezr (ezrin)
- Ddx5 (DEAD box helicase 5)
- Scn5a (sodium channel, voltage-gated, type V, alpha)
- Cdh3 (cadherin 3)
- Tgfbr2 (transforming growth factor, beta receptor II)
- Tgfb1 (transforming growth factor, beta 1)
- Smad3 (SMAD family member 3)
- Mmp2 (matrix metallopeptidase 2)
- Pten (phosphatase and tensin homolog)
- Ablim1 (actin-binding LIM protein 1)
- Pthlh (parathyroid hormone-like peptide)
- Hmga2 (high mobility group AT-hook 2)
- Suz12 (SUZ12 polycomb repressive complex 2 subunit)
- Pak1 (p21 (RAC1) activated kinase 1)
- Cldn4 (claudin 4)
- Fgfr1 (fibroblast growth factor receptor 1)
- Twist1 (twist basic helix-loop-helix transcription factor 1)
- Tgfbr1 (transforming growth factor, beta receptor I)
- Notch1 (notch 1)
- Nfe2 (nuclear factor, erythroid derived 2)
- Vim (vimentin)
- Fgf10 (fibroblast growth factor 10)
- Lox (lysyl oxidase)
- Mmp3 (matrix metallopeptidase 3)
- Ocln (occludin)
- Mmp14 (matrix metallopeptidase 14 (membrane-inserted))
- Loxl2 (lysyl oxidase-like 2)
- Mmp9 (matrix metallopeptidase 9)
- Cdh1 (cadherin 1)
- Vdr (vitamin D (1,25-dihydroxyvitamin D3) receptor)
- Hgf (hepatocyte growth factor)
